IFT81
Homo sapiens, miEAA, NPInter mature

microRNAs (6):
- hsa-miR-27a-3p
- hsa-miR-1297
- hsa-miR-26b-3p
- hsa-miR-26a-2-3p
- hsa-miR-425-3p
- hsa-miR-545-3p
